Set: Bloom syndrome ORPHA:125
Species: Homo sapiens
Database: Enrichr library Orphanet Augmented 2021
Set type: genes associated with a disease
Resource: http://www.orphadata.org/

Genes (101):
ARHGAP11A, ATAD2, ATAD5, AUNIP, BLM, BRCA1, BRCA2, BRIP1, BUB1, BUB1B, CCNA2, CDC45, CDC6, CDC7, CDCA7, CENPE, CENPF, CENPH, CENPI, CENPK, CHEK1, CIP2A, CKAP2L, CLSPN, DBF4,
DDIAS, DEPDC1B, DLGAP5, DNA2, DNMT1, DTL, ERCC6L, ESCO2, EXO1, EZH2, FANCA, FANCB, FANCD2, FANCI, FBXO5, GINS1, GINS2, GINS4, GTSE1, HELLS, HJURP, HMGB2, KIF11, KIF14, KIF15,
KIF18A, KIF20B, KIF2C, KNL1, KNTC1, LMNB1, MAD2L1, MCM10, MCM3, MCM6, MTBP, MTFR2, NCAPG, NCAPG2, NCAPH, NDC80, NEIL3, NEK2, NUF2, NUSAP1, ORC1, PARPBP, PLK4, POLE2, POLQ,
PRC1, PRIM1, PRR11, RAD18, RAD51, RAD51AP1, RBL1, RFC3, RFC4, RFWD3, RRM2, SASS6, SGO1, SGO2, SHCBP1, SKA1, SKA3, SMC4, STIL, TMPO, TTF2, TTK, UHRF1, VRK1, WDHD1,
WDR76
